Gene list: PMC9685809-DataSheet 2.pdf-44-SMAD4 SMAD4
Species: Homo sapiens
Database: Enrichr library Rummagene transcription factors
Study: PMC9685809
Set type: gene sets mined from supplementary tables of open-access papers
Resource: https://rummagene.com/

Genes (11):
- ATM (ATM serine/threonine kinase)
- ATRX (ATRX chromatin remodeler)
- SMAD3 (SMAD family member 3)
- AMER1 (APC membrane recruitment protein 1)
- SMAD2 (SMAD family member 2)
- EGFR (epidermal growth factor receptor)
- APC (APC regulator of Wnt signaling pathway)
- FLT4 (fms related receptor tyrosine kinase 4)
- KRAS (KRas proto-oncogene, GTPase)
- TP53 (tumor protein p53)
- INPP4B (inositol polyphosphate-4-phosphatase type II B)
